# autosomal dominant disease

Organism: Homo sapiens
Source: Harmonizome dataset DISEASES Curated Gene-Disease Association Evidence Scores
Set type: disease
Association: gene-disease associations by integrating evidence from manual literature curation
Measurement: association by literature curation

An autosomal genetic disease that is characterized by the presence of one disease-associated mutation of a gene which is sufficient to cause the disease. (Human Disease Ontology, DOID_0050736)

Genes (116):
ACTC1, ACTN2, ACVRL1, ALPL, APC, BRAF, CACNA1C, CALR3, CDKN2A, CDKN2B, CHEK2, COL11A1, COL11A2, COL2A1, COL9A1, COL9A2, CREBBP, CSRP3, CYLD, DSG4, EDN3, EDNRB, ENG, EP300, EPCAM,
ERCC2, ERCC3, EYA1, FBN1, FGD1, FGF10, FGFR2, FGFR3, FLCN, FLNB, FOXC1, FOXL2, GJB2, GJB6, GNAS, GTF2H5, HRAS, HTT, JPH2, KIT, KRAS, KRT16, KRT17, KRT6A, KRT6B,
KRT81, KRT83, KRT86, LMX1B, MC1R, MITF, MLH1, MLH3, MSH2, MSH6, MUTYH, MYBPC3, MYH7, MYL2, MYL3, MYOZ2, NEXN, NF1, NF2, NOD2, NRAS, OCA2, PAX3, PITX2, PKD1,
PKD2, PKHD1, PLN, PMS1, PMS2, POLR1C, POLR1D, PRKAG2, PRKAR1A, PTCH1, PTEN, PTPN11, RAF1, SDHB, SDHD, SH3BP2, SIX1, SIX5, SLC45A2, SMAD3, SMAD4, SNAI2, SOS1, SOX10, TCAP,
TCOF1, TFAP2A, TGFB2, TGFBR1, TGFBR2, TNNI3, TNNT2, TP53, TPM1, TSC1, TSC2, TTN, TYR, TYRP1, VCL, WT1
